microRNA set: Frmd6
Species: Mus musculus
Database: miEAA, miRTarBase mature

microRNAs (3):
- mmu-miR-1b-5p
- mmu-miR-208a-5p
- mmu-miR-3095-5p
